# MH1 domain binding (GO:0035501)

Organism: Mus musculus
Source: miEAA, GO Annotations indirect mature

microRNAs (3):
- mmu-let-7a-5p
- mmu-miR-196a-5p
- mmu-miR-33-5p
